RN7SL16P
Homo sapiens, miEAA, NPInter mature

microRNAs (6):
hsa-miR-342-3p, hsa-miR-192-3p, hsa-miR-376b-3p, hsa-miR-370-3p, hsa-miR-6893-3p, hsa-miR-215-5p
